Phosphoenolpyruvate Carboxykinase Deficiency 1 (PEPCK1)
Homo sapiens, PathWhiz, Enrichment Map gene sets

Identifier: PW121880

Genes (18):
- ALDOB (aldolase, fructose-bisphosphate B)
- SLC2A13 (solute carrier family 2 member 13)
- PCK2 (phosphoenolpyruvate carboxykinase 2, mitochondrial)
- HK1 (hexokinase 1)
- FBP2 (fructose-bisphosphatase 2)
- BPGM (bisphosphoglycerate mutase)
- MDH2 (malate dehydrogenase 2)
- GALM (galactose mutarotase)
- ENO1 (enolase 1)
- GAPDHS (glyceraldehyde-3-phosphate dehydrogenase, spermatogenic)
- GPI (glucose-6-phosphate isomerase)
- CAD (carbamoyl-phosphate synthetase 2, aspartate transcarbamylase, and dihydroorotase)
- G6PC3 (glucose-6-phosphatase catalytic subunit 3)
- PGAM1 (phosphoglycerate mutase 1)
- PANK4 (pantothenate kinase 4 (inactive))
- MPC1 (mitochondrial pyruvate carrier 1)
- SLC25A18 (solute carrier family 25 member 18)
- TPI1 (triosephosphate isomerase 1)
